GO term: D-glucose transmembrane transport
Species: Xenopus laevis
Database: Gene Ontology annotations
Description: The process in which D-glucose is transported across a membrane.
Identifier: GO:1904659
Synonyms: glucose transmembrane transport
Parent terms: is a hexose transmembrane transport
Child terms with annotated genes: D-glucose import across plasma membrane (1)
Aspect: biological process
Evidence codes: IEA electronic annotation

Genes annotated directly (2):
- slc45a1.L (solute carrier family 45 member 1 L homeolog): acts upstream of or within, IEA
- slc5a2.L (solute carrier family 5 (sodium/glucose cotransporter), member 2 L homeolog): acts upstream of or within, IEA

Further genes annotated to more specific terms (1):
- slc60a2.S (solute carrier family 60 member 2 S homeolog)
